Organism: Rattus norvegicus
Source: miEAA, GO Annotations indirect mature

microRNAs (1):
rno-miR-214-3p

microRNA set: organ induction (GO:0001759)
